# PMC6547541-13059 2019 1713 MOESM2 ESM.xlsx-Deg DN-Unnamed 33

Organism: Homo sapiens
Source: Enrichr library Rummagene signatures
Set type: gene sets mined from supplementary tables of open-access papers
Resource: https://rummagene.com/

Labelled down (23):
MYBBP1A, NFKBIB, NME1-NME2, NME2, NME2P1, NUP85, OTUD7B, PLA2G10, POFUT1, RAF1, RBM39, RPL39, SHC1, SLC9A1, SMARCD1, TET3, TOB2, TRIB1, TRIM31, UBXN2A, WDR77, ZBTB16, ZBTB7A

Study: PMC6547541
